Organism: Homo sapiens
Source: Harmonizome dataset Pathway Commons Protein-Protein Interactions
Set type: interacting protein
Association: protein-protein associations from low-throughput or high-throughput protein-protein interaction data
Measurement: association by data aggregation

Genes (1167):
AARS1, ABCE1, ABCF1, ACACA, ACAT1, ACLY, ACO2, ACOT13, ACOT9, ACP1, ACSM3, ACTB, ACTBL2, ACTC1, ACTN4, ACTR2, ACTR3, ADAMTSL4, ADGRB1, AFDN, AGBL1, AHCY, AHNAK, AIFM1, AIMP1,
AIMP2, AK2, AKAP1, AKAP8, AKAP9, AKR1C1, AKR7A2, ALDH18A1, ALDH1B1, ALDOA, ALMS1, ALYREF, ANAPC1, ANAPC2, ANKHD1, ANKRD17, ANKZF1, ANP32B, ANXA1, ANXA2, ANXA6, AP2A1, AP2A2, AP2B1, AP2M1,
AP2S1, API5, APOBEC3C, APOE, APRT, ARCN1, ARF5, ARF6, ARHGEF1, ARHGEF12, ARHGEF2, ARL2, ARPC3, ARPC4, ARPC5, ARRB2, ASCC3, ASPH, ATAD3A, ATP5F1A, ATP5F1B, ATP5F1C, ATP5F1D, ATP5ME, ATP5PB,
ATP5PD, ATP5PO, ATP6V1B2, ATXN2L, AUH, BAG2, BAG6, BCAS2, BICD2, BLVRB, BMP2K, BOLA2, BROX, BUB3, BUD23, BUD31, BYSL, BZW2, C19orf53, C1QBP, CACYBP, CAD, CAMK2G, CAND1, CAP1,
CAPN1, CAPNS1, CAPRIN1, CAPZA1, CAPZB, CARM1, CAVIN1, CAVIN3, CBL, CBX3, CCAR1, CCDC86, CCDC88C, CCND3, CCT2, CCT3, CCT4, CCT5, CCT6A, CCT7, CCT8, CD2AP, CD4, CD81, CDC34,
CDC42, CDC5L, CDK1, CDK2AP1, CELF1, CELF2, CFAP410, CFL1, CHCHD1, CHCHD3, CHD3, CHD4, CHERP, CHLSN, CHMP2A, CHMP4B, CHTF18, CIRBP, CKAP4, CKAP5, CLIC1, CLIC2, CLIC5, CLNS1A, CLTA,
CLTB, CLTC, CNBP, CNN2, CNOT1, COASY, COL17A1, COLGALT1, COMT, COPA, COPB1, COPE, CORO1B, CORO1C, CPNE1, CPSF1, CPSF2, CPSF3, CPSF6, CPSF7, CPT1A, CRKL, CRYBG1, CSDE1, CSE1L,
CSNK1A1, CSNK2A1, CSNK2A2, CSNK2B, CSTF1, CSTF2, CSTF3, CTNND1, CTSB, CTSD, CTSH, CYCS, DAB2, DAP3, DARS1, DARS2, DAZAP1, DBN1, DBR1, DDOST, DDRGK1, DDX1, DDX17, DDX18, DDX21,
DDX23, DDX27, DDX39B, DDX3X, DDX42, DDX46, DDX47, DDX5, DDX50, DDX54, DDX55, DDX56, DDX6, DECR1, DHRS2, DHX15, DHX16, DHX30, DHX8, DHX9, DIAPH1, DIMT1, DIS3, DKC1, DLD,
DNAJB1, DNAJC7, DNM2, DNMT1, DOHH, DOK1, DPY30, DRG1, DYNC1H1, DYNC1I2, DYNC1LI2, EBNA1BP2, ECPAS, EDC4, EEF1B2, EEF1D, EEF1E1, EEF1G, EEF2, EFTUD2, EHHADH, EIF1B, EIF2A, EIF2B2, EIF2S1,
EIF2S2, EIF2S3, EIF3A, EIF3B, EIF3C, EIF3D, EIF3E, EIF3F, EIF3G, EIF3H, EIF3I, EIF3J, EIF3L, EIF3M, EIF4A1, EIF4A2, EIF4A3, EIF4B, EIF4E, EIF4E2, EIF4G1, EIF4G2, EIF4G3, EIF4H, EIF5,
EIF5B, EIF6, ELAVL1, EMD, EMG1, EML3, ENO1, EPB41, EPB41L1, EPN1, EPPK1, EPRS1, EPS15, EPS15L1, ERH, ERLIN1, ERLIN2, ESD, ESF1, ESYT1, ESYT2, ETF1, EWSR1, EXOSC4, EXOSC5,
EXOSC6, FAM120A, FAR1, FARSB, FASN, FASTKD2, FAU, FBL, FDFT1, FECH, FEN1, FERMT3, FGFBP1, FIP1L1, FKBP4, FLAD1, FLCN, FLNA, FLNB, FLNC, FLOT1, FLOT2, FMR1, FN1, FNIP1,
FOXC1, FSCN1, FTSJ1, FUBP1, FUBP3, FUS, FXR1, G3BP1, G3BP2, G6PD, GAK, GALE, GALK1, GANAB, GAPDH, GAR1, GART, GCA, GCN1, GDI2, GEMIN5, GLRX3, GLUD1, GMPS, GNAI2,
GNAI3, GNB1L, GNL3, GOLGA1, GOLGA7, GP1BB, GRB2, GRWD1, GSTK1, GSTO1, GSTP1, GTF2B, GTF2I, GTF3C1, GTPBP10, GTPBP4, GVINP1, H1-1, H1-10, H1-2, H1-3, H1-4, H1-5, H2AC1, H2AZ2,
H2BC11, H2BC12L, H2BC13, H2BC7, H3-4, H4C6, HACD3, HADHA, HADHB, HBA2, HBE1, HBG1, HBG2, HBZ, HDAC1, HDLBP, HEATR1, HERC2, HEXIM1, HIP1, HIP1R, HK2, HMGA1, HMGB1, HMGB2,
HNF4A, HNRNPA0, HNRNPA1, HNRNPA2B1, HNRNPA3, HNRNPAB, HNRNPC, HNRNPD, HNRNPDL, HNRNPF, HNRNPH1, HNRNPH2, HNRNPH3, HNRNPK, HNRNPL, HNRNPLL, HNRNPM, HNRNPR, HNRNPU, HNRNPUL2, HP1BP3, HPSE, HSD17B10, HSD17B4, HSP90AA1,
HSP90AB1, HSPA1B, HSPA5, HSPA8, HSPA9, HSPB1, HSPD1, HSPE1, HSPG2, HTATSF1, IARS1, ICAM1, IDH3A, IDI1, IFI16, IFT122, IGF2BP1, IGF2BP2, IGF2BP3, IGF2R, IGHG1, IGSF8, IK, ILF2, ILF3,
ILK, IMMT, IMP3, IMPDH2, INPPL1, IPO4, IPO5, IPO7, IQGAP1, IST1, ITGA4, ITGA5, ITGAV, ITGB1, ITSN2, KANK2, KARS1, KCNAB1, KCNAB2, KCTD12, KHDRBS1, KHSRP, KIDINS220, KIF2C, KIFC1,
KPNA2, KPNB1, KRT1, KRT10, KRT16, KRT18, KRT19, KRT2, KRT31, KRT5, KRT6A, KRT8, KRT9, LAD1, LARP1, LARP4, LARP4B, LARS1, LASP1, LCK, LCP1, LDHA, LDHB, LGALS1, LGALS3BP,
LIG3, LIMD1, LIN7C, LMNA, LMNB1, LONP1, LRBA, LRPPRC, LRRC59, LSG1, LSM12, LSM14A, LSM2, LSM3, LSM6, LSM7, LYPLA1, LYPLA2, MACF1, MACROD1, MACROH2A1, MAP1S, MAP2, MAP4, MAPK1,
MAPRE1, MARCKS, MARK2, MARK3, MARS1, MATR3, MAX, MBNL1, MCL1, MCM2, MCM3, MCM4, MCM5, MCM6, MCM7, MDH2, MDN1, ME2, MED1, MEMO1, METTL18, MGME1, MICU1, MIF, MME,
MMS19, MOGS, MPG, MPO, MPP1, MRM1, MRPL11, MRPL12, MRPL13, MRPL19, MRPL40, MRPL43, MRPL48, MRPL9, MRPS11, MRPS14, MRPS16, MRPS18B, MRPS18C, MRPS2, MRPS23, MRPS27, MRPS28, MRPS31, MRPS34,
MRPS35, MRPS6, MRPS7, MRPS9, MRTO4, MSH2, MSN, MTDH, MTFMT, MTHFD1, MTHFD1L, MTREX, MYBBP1A, MYC, MYH10, MYH9, MYL12A, MYL12B, MYL4, MYL6, MYO18A, NAA15, NAA38, NACA, NAPA,
NAPG, NARS1, NARS2, NAT10, NCAPD3, NCBP1, NDUFA2, NDUFA5, NDUFA9, NDUFS1, NDUFS3, NDUFV2, NECAP2, NELFB, NELFE, NFAT5, NFU1, NHP2, NKX1-1, NOA1, NOB1, NOC3L, NOLC1, NONO, NOP14,
NOP16, NOP53, NOP56, NOP58, NOP9, NPM1, NQO1, NRF1, NSRP1, NSUN2, NTPCR, NUCLEOLIN, NUDC, NUDT21, NUFIP2, NUP155, NUP188, NUP205, NUP210, NUP214, NUP93, NUSAP1, NXF1, OLA1, OSBPL3,
OSBPL6, PA2G4, PABPC1, PABPC4, PABPN1, PAFAH1B2, PAFAH1B3, PAICS, PARP1, PARP4, PCBP1, PCBP2, PCM1, PCMT1, PCNA, PDAP1, PDCD10, PDCD5, PDCD6, PDCD6IP, PDHA1, PDHB, PDIA4, PDIA6, PDLIM5,
PELO, PELP1, PES1, PFDN2, PFKL, PFKP, PFN1, PGAM5, PGK1, PHB1, PHB2, PHF3, PHF5A, PHGDH, PI4KA, PICALM, PIK3R2, PIN1, PKM, PKP3, PLEC, PLK1, PLOD3, PLRG1, PMVK,
PNO1, PNP, PNPLA6, POLD1, POLD2, POLD3, POLDIP3, POLE, POLE3, POLE4, POLR1A, POLR1C, POLR1G, POLR2A, POLR2B, POLR2C, POLR2D, POLR2E, POLR2H, POLR2I, POLR3C, POP1, PPA1, PPIA, PPID,
PPIG, PPIH, PPIL1, PPIL4, PPP1CA, PPP1CB, PPP1CC, PPP1R10, PPP2CA, PPP2CB, PPP2R1A, PPT1, PRDX1, PRDX2, PRDX3, PRDX6, PRKAB1, PRKCB, PRKDC, PRMT1, PRMT5, PRPF19, PRPF3, PRPF31, PRPF4,
PRPF6, PRPF8, PRPS2, PRRC2A, PRRC2B, PRRC2C, PRUNE2, PSIP1, PSMA1, PSMA2, PSMA4, PSMA5, PSMA6, PSMA7, PSMB1, PSMB2, PSMB3, PSMB5, PSMC5, PSMC6, PSMD11, PSMD12, PSMD13, PSMD2, PSMD3,
PSMD9, PSME3, PSMG1, PSMG2, PSPC1, PTBP1, PTBP3, PTCD3, PTGES3, PTPN11, PTPN23, PTRH2, PUF60, PUM1, PUM2, PUS1, PUS7, PUS7L, PYCR1, PYCR3, QARS, QKI, RAB10, RAB11B, RAB35,
RAB5C, RAB7A, RAC1, RAC2, RACK1, RAE1, RALY, RAN, RANBP1, RANBP2, RAP1B, RAP2B, RARS1, RARS2, RASAL3, RAVER1, RBBP4, RBM10, RBM12, RBM14, RBM15, RBM17, RBM19, RBM22, RBM26,
RBM27, RBM3, RBM39, RBM4, RBM42, RBMX, RCC1, RCC2, RCN1, RECQL, RFC1, RFC2, RFC3, RFC4, RFC5, RNH1, RNMT, RPA1, RPA2, RPL10, RPL10A, RPL11, RPL12, RPL13, RPL13A,
RPL14, RPL15, RPL17, RPL18, RPL18A, RPL19, RPL21, RPL22, RPL23, RPL23A, RPL24, RPL26, RPL26L1, RPL27, RPL27A, RPL28, RPL29, RPL3, RPL30, RPL31, RPL32, RPL35, RPL36, RPL36A, RPL37,
RPL38, RPL4, RPL5, RPL6, RPL7, RPL7A, RPL8, RPLP0, RPLP1, RPLP2, RPN1, RPP38, RPS10, RPS11, RPS12, RPS13, RPS14, RPS15, RPS15A, RPS16, RPS17, RPS18, RPS19, RPS2, RPS20,
RPS21, RPS23, RPS24, RPS25, RPS26, RPS27, RPS28, RPS29, RPS3, RPS3A, RPS4X, RPS5, RPS6, RPS7, RPS8, RPS9, RPSA, RRM2, RRP12, RRS1, RSL1D1, RSU1, RTCA, RTCB, RTRAF,
RUVBL1, RUVBL2, S100A10, S100A7, S100A8, SAFB2, SAR1A, SAR1B, SARS1, SART1, SART3, SCAF11, SCAP, SCRIB, SDCBP, SDHA, SDHB, SEC22B, SEC23B, SEC24C, SEC31A, SEC61B, SEPTIN2, SEPTIN7, SEPTIN9,
SERBP1, SET, SF1, SF3A1, SF3A2, SF3A3, SF3B1, SF3B2, SF3B3, SF3B4, SF3B5, SFPQ, SGPL1, SHMT2, SIPA1, SLC1A3, SLC25A1, SLC25A3, SLC25A5, SLC2A1, SLC3A2, SLIRP, SLTM, SMAP2, SMARCA4,
SMARCA5, SMARCC1, SMCHD1, SMG6, SNAP23, SND1, SNRNP200, SNRNP70, SNRPA, SNRPA1, SNRPB, SNRPB2, SNRPC, SNRPD1, SNRPD2, SNRPD3, SNRPE, SNRPF, SNU13, SNX3, SOX15, SPATS2L, SPP1, SPTBN1, SREK1,
SRI, SRM, SRP14, SRP9, SRPRA, SRPRB, SRRT, SRSF1, SRSF11, SRSF2, SRSF3, SRSF4, SRSF5, SRSF6, SRSF7, SRSF9, SSB, SSBP1, SSRP1, ST13, STAT5B, STIP1, STMN1, STOM, STON2,
STRAP, STX4, STXBP3, SUB1, SUCLA2, SUMO2, SUPT4H1, SUPT5H, SYK, SYMPK, SYNCRIP, SYNE1, TAF1, TAF15, TAGLN2, TARDBP, TARS1, TBC1D15, TCERG1, TCP1, TDRD5, TECR, TFAM, TFB2M, TFRC,
TGM2, THBS1, THRAP3, TIA1, TIAL1, TJP1, TK1, TKT, TLN1, TMEM109, TMEM214, TMPO, TNPO1, TOMM34, TOP1, TOP2A, TOX4, TP53, TPM3, TPR, TRAF6, TRAP1, TRIM25, TRIM28, TRIM29,
TRMT112, TRMT2A, TRMT6, TRMT61A, TRPS1, TSLIG3A, TSLIG3B, TSR1, TTC9C, TTLL12, TUBA1A, TUBA4A, TUBB, TUBB4B, TUBB6, TUFM, TXN, TYMS, TYSND1, U2AF1, U2AF2, U2SURP, UBA52, UBAP2L, UBB,
UBC, UBE2L3, UBE2M, UBE2N, UBE2NL, UBL5, UBR4, UCK2, UFL1, UHRF1, UPF1, USP10, USP15, USP39, USP7, UTP14A, UTP18, UTP3, VAMP8, VAPA, VARS1, VASP, VBP1, VCAM1, VCL,
VCP, VDAC1, VDAC2, VDAC3, VHL, VIM, VPS26A, VPS28, VPS35, VTA1, WDR36, WNK1, XAB2, XPO1, XPO5, XRCC5, XRCC6, XRN2, YARS1, YARS2, YBX1, YES1, YTHDF2, YTHDF3, YWHAB,
YWHAE, YWHAG, YWHAH, YWHAQ, YWHAZ, ZC3H11A, ZC3H15, ZC3H4, ZC3HAV1, ZCCHC3, ZCCHC8, ZFP91, ZFR, ZNF787, ZNRD2, ZW10, ZYX

Set: EIF3K
eukaryotic translation initiation factor 3, subunit K. The 700-kD eukaryotic translation initiation factor-3 (eIF3) is the largest eIF and contains at least 12 subunits, including EIF2S12. eIF3 plays an essential role in translation by binding directly to the 40S ribosomal subunit and promoting formation of the 40S preinitiation complex (Mayeur et al., 2003 [PubMed 14519125]).[supplied by OMIM, Mar 2008] (NCBI Entrez Gene Database, 27335)
Link: http://www.ncbi.nlm.nih.gov/gene/27335
